# WAY-337236

Organism: Homo sapiens
Source: Probes & Drugs

Targets (6):
- APEX1 (apurinic/apyrimidinic endodeoxyribonuclease 1): biochemical pActivity 4.4
- GLMU: biochemical pActivity 4.23
- KDM4E (lysine demethylase 4E): biochemical pActivity 4.95
- POLB (DNA polymerase beta): biochemical pActivity 5.1
- RECQL (RecQ like helicase): biochemical pActivity 4.45
- TDP1 (tyrosyl-DNA phosphodiesterase 1): biochemical pActivity 4.95
